Disease: triosephosphate isomerase deficiency
Species: Danio rerio
Database: Alliance of Genome Resources disease annotations
Description: A glucose metabolism disorder that is characterized by chronic haemolytic anaemia, cardiomyopathy, susceptibility to infections and severe neurological dysfunction, and has material basis in the triosephosphate isomerase enzyme (TPI1) gene inherited as an autosomal recessive trait.
Identifier: DOID:0050884
Synonyms: TPID; triose phosphate-isomerase deficiency
Parent terms: is a congenital nonspherocytic hemolytic anemia; is a glucose metabolism disease
Evidence codes: IEA electronic annotation

Associated genes (2):
- tpi1a (triosephosphate isomerase 1a): implicated via orthology, IEA based on TPI1 (Hsa), TPI1 (Sce), Tpi (Dme), Tpi1 (Mmu)
- tpi1b (triosephosphate isomerase 1b): implicated via orthology, IEA based on TPI1 (Hsa), TPI1 (Sce), Tpi (Dme), Tpi1 (Mmu)
